# 17297461-Table2

Organism: Homo sapiens
Source: Harmonizome dataset GeneSigDB Published Gene Signatures
Set type: PubMedID
Association: gene-PubMedID associations by PubMedID of publication reporting gene signature
Measurement: association by data aggregation

Genes (59):
BAG3, BCL2L1, BST2, BTG1, CCN2, CCND1, CD40, CD44, CGB7, CIDEC, CLK1, CLU, CSF1, CTBP1, CXCL5, DDX11, DEDD2, DNAJA2, EGFR, GADD45A, GADD45B, GAS2L1, GRN, HSPA1A, HSPA1B,
HSPA5, HSPA6, HSPA9, IFI44, IFITM1, IFNB1, IGFBP4, IKBKG, IL24, INHBE, JUN, MDM2, MET, MMP7, MX1, MXD1, NR4A3, PPP1R15A, PYCARD, RAD21, SFRP2, SGPL1, STAT1, TACSTD2, TNFAIP3,
TNFRSF10D, TNFRSF9, TNN, TP53AIP1, TRIB3, TRIM14, TSPAN5, VHL, WARS1

Study: PMID:17297461
Link: http://genesigdb.org/genesigdb/signaturedetail.jsp?signatureId=17297461-Table2
